Organism: Dictyostelium discoideum
Source: Gene Ontology annotations
Aspect: cellular component
Evidence codes: IBA biological aspect of ancestor

Genes annotated directly (2):
- DDB_G0273643 (hypothetical protein): is active in, IBA
- DDB_G0273381 (hypothetical protein): is active in, IBA

GO term: aggresome
An inclusion body formed by dynein-dependent retrograde transport of an aggregated protein on microtubules.
Identifier: GO:0016235
Parent terms: is a inclusion body
